Organism: Xenopus laevis
Source: Alliance of Genome Resources disease annotations
Evidence codes: IEA electronic annotation

Associated genes (1):
- mov10l1.L (Mov10 like RNA helicase 1 L homeolog): implicated via orthology, IEA based on MOV10L1 (Hsa)

Disease: spermatogenic failure 73
A spermatogenic failure characterized by nonobstructive azoospermia due to meiotic arrest that has material basis in homozygous or compound heterozygous mutation in the MOV10L1 gene on chromosome 22q13.33.
Identifier: DOID:0070572
Synonyms: SPGF73
Parent terms: is a autosomal recessive disease; is a spermatogenic failure
